# retinal cell programmed cell death (GO:0046666)

Organism: Drosophila melanogaster
Source: FlyEnrichr library GO Biological Process GeneRIF
Set type: genes linked to the term through PubMed papers that mention both

Genes (15):
Mcm10 ebi Myc YME1L Egfr hpo Usp5 wg eya Su(var)205 DCAF12 bsk Nek2 OSCP1 BEAF-32
